# AT5G66940 binding targets (part 1 of 3)

Organism: Arabidopsis thaliana
Source: Plant Cistrome DAP-seq (O'Malley et al. 2016)
Assay: DAP-seq on native, methylated leaf genomic DNA
Peaks: 23854
Target rule: peak summit from 1,000 bp upstream to 200 bp downstream of the gene start

Genes with a peak near their start (8279):
AT1G11730, BGAL16, HUA2, AT1G29010, AT5G61890, AT2G34620, AT4G37280, SRF8, AT4G20095, AT4G27415, RHS17, MIR857, AT4G28800, LOG4, AT5G12910, AT2G40250, AT4G31280, RING, AT5G37860, AT3G43430, AT3G01325, AT5G13845, AT5G42420, EIN2, AT1G72416,
AT5G60270, PRP4, AT4G28690, AT2G27740, AT2G43160, SWEET1, AT5G61530, MAP2B, AT3G17500, AT4G27870, NCED3, AT3G57640, ATBETAFRUCT4, AT1G71360, VLN1, SMT2, AT1G68820, ENODL4, AT1G32470, AT5G14495, AT1G20220, AT3G07110, ATCTH, NRPD7, IAA12,
SUS1, AT5G22810, AT1G03982, AT1G68220, AT2G38150, HDG8, AT5G62780, PFA-DSP2, AT1G02740, AT1G73780, AT2G42670, RALFL13, TRM4, AT3G53380, AT1G57700, AT5G08690, AT5G62620, AT4G33140, AT3G06200, AT2G46200, MYB77, EBS3, AT2G31730, AT4G01593, NHL25,
TRM26, AT2G32275, AT2G05400, AGC2-1, AT4G31450, NAT7, DML2, AT5G47020, MYC2, AT3G26470, AT4G26582, AT1G36675, AT5G58000, PDIL1-5, AT3G45990, AT1G52320, GA3OX3, AT3G17261, AT5G16286, AT1G12000, AT1G28630, AT5G40855, AT4G31250, NST1, AT1G66610,
ARA4, AT5G50150, RD26, AT3G50880, AT1G80540, ADCL, AT2G32190, AT5G45910, DDI1, AT2G36160, ARI5, PAP18, TMN1, CBL6, AT3G07320, AT3G22270, AT1G23000, OFP2, TPS13, AT1G26799, AT1G20823, AT1G17665, AT2G40081, AT2G34140, AT4G39230,
ICDH, AT5G44050, MKK3, AT3G18420, PGSIP1, AT4G15053, AT4G28930, AT1G60580, AT1G63580, AT3G06890, AT3G48550, AT3G45460, AT4G30820, LCR21, emb1441, PTAC18, AT4G09930, AT3G49725, AT5G42280, XYL4, AT1G32720, AT5G23360, AT2G25910, AT3G22100, AT2G41620,
AT2G01818, AT5G51440, AT5G10290, DELTA-OAT, AT3G28140, AT1G65510, SP1L4, AT1G15840, AT5G07910, AT5G65000, AHG1, AT2G48075, PP2CA, AT5G67340, CSLD2, MYB115, AGL34, AT1G79480, nPAP, CYP705A1, TBL28, AT1G49560, LAC8, AT4G33380, BRH1,
ATMYC1, AT4G11400, MC6, AT2G18465, AT5G46220, BLH5, AT3G25090, SRS3, AT1G64330, ORC4, AT1G31240, LBO1, AT2G04380, GIP2, AT1G76820, RHA3B, NIP2;1, UGE3, AT1G59690, AT5G05365, AT2G25650, AT5G47700, AT5G35100, AT3G20620, AT5G37790,
AT4G16750, GL3, AT1G69250, AT3G22072, NET1B, AT4G05220, AT3G57880, STT3A, AT1G30200, LCR29, AT2G37910, CRK18, TCX2, AT4G16650, AT5G38200, AT5G58900, RRS1, HRS1, AT5G17795, AT1G18070, ATRX, AT5G04500, NRPC2, AT5G56160, COR413-PM2,
BBX8, AT3G47250, AT3G59680, SKIP2, AT2G35585, AT5G22540, GBF6, AT3G18500, AT1G02660, HAT3, MLP168, AT1G49210, AT2G34950, AT3G10185, AT3G27150, AT3G48980, ATHM2, AT1G21350, AT4G09500, AT1G77020, GATA1, AT5G02760, AT2G22080, NSF, AT4G12825,
AT3G20260, AT3G28820, AT4G05497, AT4G04972, AT1G52730, AT2G14060, AT1G78890, NOXY38, AT1G07128, DIN11, APR2, AGAL2, AT3G44960, AT1G48840, HK1, AT1G65010, AT5G01800, QC, OCT1, SRF1, PCS1, NF-YB8, TET12, EIF2 BETA, UMAMIT31,
EXO70G1, AT1G64760, AT2G03270, AT4G40045, ROXY1, AT1G23560, AT5G47510, NRAMP1, AT1G18280, AT1G02380, AT4G13450, AT3G26750, CPK25, MAC3B, AT3G57720, AT1G65710, eIF6A, BSMT1, AT1G07930, PR-1-LIKE, AT2G02060, PYRB, PHV, AT1G18610, ADNT1,
MDAR4, STP6, AT2G28660, AT4G26410, MYBL2, AT3G19800, AT3G26890, AT3G46420, AT5G54550, AT1G65220, SPL, MEMB11, AT4G02950, SMO2-2, AT2G24696, AGL18, AGL94, IDD11, TAG1, ICK1, AT5G48385, AT2G19650, AGL6, TUA1, AT5G01170,
AT1G60890, PEPC1, BPA1, RPS6, AT5G47070, AT3G57970, AT3G62010, SAHH2, AT2G24380, AT3G27100, RIC3, AT1G52565, AT3G17250, PGP10, AT5G05880, GASA1, RLK4, AT3G45252, AT5G07360, GATA12, CYP79C2, ABCG9, AT4G16680, AT5G49250, PAD3,
NADP-ME4, AT2G16960, AT2G29910, AT2G37035, AT5G02670, AT1G49360, AT1G43000, AT4G19250, D6PKL1, AT5G23910, CAD5, YKT61, PYL13, AT5G23760, AT5G42640, AT5G15360, IAA15, AT3G15890, AT2G14290, ECHIA, AT4G21700, AT1G44830, AT1G56612, ACT9, AT5G55620,
AT3G44810, PAP20, AT3G30391, AT3G48131, COBL7, AT5G53800, AT1G55760, AT5G17440, AT2G01220, SYP122, AT5G25265, AT1G05640, MUB1, AT1G76170, Prx37, AT2G17760, AT2G28540, LCR6, AT2G40400, AT1G11820, AT4G26660, AT4G27360, EFE, ACO1, DTX35,
AT1G34320, UBC3, AT1G15090, TT5, SCRL12, HST, AT5G41690, AT5G62800, scpl1, AT2G28570, ZAC, AT3G19550, PAP25, AT1G76110, AT5G51795, ANNAT4, AT4G09462, AT5G25520, AT2G29770, AT5G21910, CIB5, WNK7, AT5G54950, AT4G31460, AT2G30460,
HB1, AT3G53190, AT4G37250, MIR418, AT1G02470, AGL85, AT5G03640, CARA, bHLH34, AT3G15800, AT4G08450, AT3G02560, XND1, AT1G20530, AT2G26730, BRCC36B, AT3G48030, TIC110, AT5G42232, AAE13, GSTL3, AT2G33509, AT4G35080, GHR1, AT3G14260,
AT1G03457, AT5G28400, AT1G05450, AT5G41765, AT4G36180, AT4G18340, CRK19, PLDP2, AT4G38980, AT2G24810, AT2G39795, CYP705A32, TAPX, AT2G34110, XTH4, AT2G16240, PDX1.2, AT1G62310, KT5, RKD5, MIR417, AT5G65925, TOM22-V, CHI, AT3G27230,
ADS1, MIR166d, AT5G09461, AT1G61750, SUMO1, SECA2, AT3G44955, AT1G71480, EMB1290, AT5G22850, AT2G44070, IDD16, AT1G47740, mSFC1, GATA19, AT5G59790, AT5G41920, IBR3, AT2G40390, AT1G52315, XIP1, NRT2.6, AVP1, AT5G42146, PUM11,
AT5G64220, ATGP4, AT3G07540, AT2G20690, YSL3, OBP1, ITPK4, PRF1, 4CL5, AT1G52695, AT4G31265, NAC004, MGT9, AT3G25210, CVP2, AT4G33130, AT3G50123, AT3G62460, AT4G37690, AT3G25590, NRT1.8, ROS4, ABCB28, ATE1, AT5G01445,
CRU2, PBS2, MYB29, NAS4, AT4G37080, AT3G27027, AT1G26540, OFP17, AT1G65780, DGK3, AT5G35460, AT1G20500, AT3G49450, AT5G18245, AT1G27050, AT1G11925, AT1G32860, AT4G33870, AT3G59040, AT3G52330, AT3G59610, AT5G42860, PHS2, AT1G32740, TRP1,
CRK11, AT3G28540, BSK7, AT5G48970, AT4G37550, TKPR2, MED19A, IAR4, AT5G23610, AT1G50570, AT1G77800, SmD3, AT2G46900, AT1G09040, AT4G16460, AT1G43680, AT2G44940, AT3G23685, GID1B, AT5G40960, NAC049, AT4G34630, AT2G22201, PES2, EB1a,
scpl31, AT5G10890, AT2G34350, AT3G61690, AT2G20650, AT3G02700, AT1G80930, AT4G09970, RVE2, AT1G18210, SFR6, AT1G78265, OTP51, ARF19, ABI2, AT3G22970, AT2G02515, AT3G45248, NSP1, BZIP27, AT1G17360, ABO5, AT5G17670, TRM7, AT3G59740,
AT4G25030, AT4G39700, GulLO4, AT3G02490, AT1G77420, AT5G42360, AT1G64195, AT3G55080, CYP81D2, MSP2, AT2G39300, AT1G19680, INV-E, AT1G61240, AT1G71140, MED10A, AT5G47610, WAVH1, RK3, CGLD27, TSA1, AT3G05600, RTFL13, RAX2, AT3G06150,
MORF3, CRT1, PLP6, AT5G12890, NAC097, AT1G10790, MYR1, KAB1, COB, AT1G47970, LEP, AT3G05410, RABA1c, AT3G51130, AT1G23440, AT2G37100, CLPP3, AT1G44790, AT4G03140, GLYR1, AT5G50115, AT1G08845, SOL1, AT2G23680, DIC2,
ckl7, GID1A, AT5G05650, AT3G15356, PDE338, AT2G41905, AT5G15254, MYB61, AT2G21130, CPD, GH3.9, RAC2, HCA2, AT4G28775, AT4G16360, iqd33, AT2G40620, AT3G01850, AT5G53140, AT3G16020, AT2G30620, ROPGEF5, NAP57, AT2G30984, DOF2.4,
AT3G25670, AT2G29860, SPA1, AT2G31490, AT4G08176, AT3G18900, FLA13, AT5G49350, HVA22D, MIR169e, AT3G28330, NRPD2A, AT3G52520, CSLA02, AT5G05190, LBD4, GLR3.6, AT1G21528, FBH2, HD2C, AT4G14403, AT1G34419, CID10, AT2G05790, AT5G04310,
MYB50, AT4G12240, AT5G45280, KTF1, AT1G14518, HKT1, AT1G04430, AT5G41740, HXK3, SK3, AT2G26680, VIP4, AT1G56418, AT3G62930, CER7, AT3G04050, AT3G18450, UBP22, AT5G10350, AT1G26720, ICK3, BBX12, AT1G31940, bZIP52, AT3G28840,
PP2-B5, AT5G64320, GATL4, FHL, AT5G59000, AT3G09980, AT1G16430, EXO, AT1G50950, LTI78, AT3G57120, HB27, AT5G49680, UGT71B5, AT2G18070, MAKR5, AT1G75060, AT3G10760, AT1G23700, AT1G36230, AT2G16245, FBS4, AT5G46300, AT4G12850, RSH2,
SIS, RBL14, AT5G59660, AT3G63050, AT1G47670, FNR2, AT3G05320, AT1G66235, AT4G22758, AT4G18720, AT4G29450, MAP70-1, AT1G08940, SCO3, GONST4, PDCB3, PAA1, AT3G62960, ECT5, AT4G33900, AT3G05937, RUL1, APC2, AT1G77480, MEKK3,
AT3G01710, QWRF8, AT2G23790, scpl44, AT2G21420, MEE62, ANNAT7, AT1G44120, MYB37, KCS21, UGT76C2, AT3G49810, AT4G16447, PIP2A, FH8, AT1G12490, AT1G48220, LBD5, PIRL1, AT2G25482, KCS10, AT3G25850, AT1G07300, AT1G62045, AT2G45820,
emb1997, AT4G31740, UGT71C3, AT5G04550, AT5G17270, WRKY70, CLL1, AT1G28400, AT4G16610, MYB84, AT4G23720, AT3G17920, AT3G62790, AT1G12190, AT3G01690, AT1G30925, PAL3, AT4G13720, AT1G01500, AT3G59290, AT4G31290, CLE8, AT3G21620, AT3G55254, AT3G13061,
TMKL1, AT1G16650, AT5G12900, AT3G44440, AT5G38220, PIP1C, AT1G17960, AT5G24230, CRK2, AT3G21970, CIL, AT1G07120, AT5G43745, AT1G22230, PAPS3, CF9, SLY1, AT2G28870, NRAMP3, GALS2, GLR2.2, AT3G23300, AT3G57600, AT2G30090, MIR399a,
AT2G03821, AT1G32585, AT2G26600, AT5G48980, FLA12, GATA23, PHB7, AT5G48360, AT2G40630, MYB48, CDF2, MKS1, AT2G19130, AT5G62290, ABCC4, AT3G54410, AT1G11090, AT4G32820, Hsp81.4, AT3G07870, SAG101, AT4G13530, CYP81F3, emb1427, AT4G19410,
AT1G63080, LACS3, EDA36, AT5G47430, WPP1, AT5G64816, AT3G19085, AT5G46710, AT2G27280, AT1G48070, AT1G35375, AT1G20400, AT5G24680, AT5G17760, AT3G21600, AT5G35110, EXT3, LCR68, AT1G80220, MES10, ARF11, AT5G19830, CNGC13, AT2G31820, G2484-1,
AT5G07980, MPK1, AT2G01275, XLG2, PSRP2, BON3, AT1G05060, AT4G29735, MYB3R-3, AT3G07115, AT1G30660, ARSK1, AT1G55210, AT3G05500, GLR1.3, AT5G38080, HMA3, AT5G45740, ERG28, ATCSLC08, AT1G74790, AT5G46190, PFK5, ABCG25, PLL1,
AT4G37830, AT3G52250, DBE1, HRB1, AT1G73110, AT1G29240, AT1G80170, AT1G75980, TIM8, AT3G04040, ERF104, AT5G38820, AT3G51980, RPT2, AT3G13950, AT4G22560, AT1G69680, AT5G04080, SHW1, AT5G26250, AT4G21310, PEI1, AT5G48515, AT1G33480, SWEET9,
ATECP31, AT1G24130, AT5G25770, IDD12, PP2-B7, BAM3, UGT75B1, AT3G60790, RTFL2, MIR396b, AT1G44740, AT2G19210, AT1G14040, AT2G23540, AT3G25580, AT4G02860, AT1G05805, SAM-2, AT1G11170, GUS1, AT5G03380, AT4G09070, AT5G40470, AT3G18050, ADR1,
AT1G07170, GLK2, AT4G08160, FLA6, CRK14, CASP3, PTL, AT5G17630, AT2G45360, AGL15, AT4G24710, AT3G23955, MLO6, AT4G14251, AT2G17880, SDH4, AT3G17152, AT3G11773, AT5G40150, FBP, AT1G31910, AT1G21651, QWRF6, LTI30, NPC2,
AT4G32330, AT1G05310, AT3G01060, AT1G44542, AT3G12950, NDPK3, PUB4, AT3G57072, AT3G44690, GONST5, MOS11, MYB59, MBD13, AT5G23170, AT2G28510, BZS1, AT1G80520, AT1G49230, AT2G20515, PP2-A5, AT5G53451, PYE, AT5G55507, AT1G50750, AT4G13000,
BKI1, MYB26, AT2G36340, SGF29b, AT1G80831, AT4G16800, PLT2, AT1G65810, AT2G36180, AT4G30825, AT3G10680, AT5G42223, AT1G59835, AT3G42860, MLO10, AT3G55070, AT4G26710, HB25, AT4G26130, MNS1, AT3G61960, AT3G46730, OMT1, AT1G76250, PSAG,
AT1G60820, AT5G49800, TBL1, BIN2, AT2G18630, AT5G20600, AT3G15430, PHO1, SPPL5, AT2G37580, JAZ5, AT5G42905, AT2G14810, AT5G24318, AT3G17950, AT3G50505, BEN1, AT2G23520, AT1G80000, AT1G65240, BPM2, AT2G05540, WRKY13, AT2G05294, PSKR1,
AT5G41450, AT3G60310, AT1G51350, ABCG10, CUL4, LCR26, AT3G15380, AT2G22600, AT5G47000, FP6, GH9B8, AT3G57220, MIR160b, AT4G00940, AT5G46595, SK9, MEE45, ULT2, GH9C3, GLIP6, ADR1-L2, AT4G33160, MAKR2, AT4G02690, AT1G60230,
AT4G13730, TRXF1, AT2G32750, AT5G51110, FKBP13, AT5G37940, BGLU41, AT1G17500, AT1G05240, AT3G05725, AT3G28760, AT4G17505, AT2G14880, PIN3, FUT2, TAF4B, AT1G08710, AT1G26190, AT1G67800, SLY2, AT5G55180, AT5G13310, AT4G02005, MIR157b, AT4G29020,
AT4G14060, ESL1, UPL4, AT5G56070, AT3G20362, MIR160c, AT1G69610, FUT11, AT5G38155, AT5G60650, AT1G63430, AT4G36970, UGP1, MLP165, AT4G27240, TOE2, GATL3, AT4G32440, Cpn60beta2, GAUT1, AT5G56745, AT1G55615, ABCB27, UGD3, AT5G50010,
AT5G12043, HSP60, UGT72E2, IDH2, AT1G71020, VAT1, AT1G73380, AT5G48370, RGLG1, AT1G25472, AT3G59070, WRKY35, AT3G17570, GSTF11, ECT9, AT1G53785, EDA18, CSTF64, AT1G62350, AT1G72600, MAPKKK5, BBX28, AT1G63520, AT1G06550, BPC2,
SLK1, POL, BAM4, SUVR5, ACS11, AT3G46901, AT5G40540, AT1G70040, IND, AT1G16500, AT3G20930, AT5G37000, AT3G44090, MIR167c, AT4G25790, ATFP8, RAC10, NTL9, AT2G21720, SCRL21, AT4G26020, AT1G48090, XIG, AT2G34000, AT4G01130,
AT1G71420, AT1G47920, AT4G26030, AT3G49210, AT1G48750, CRK27, URH1, AT1G67310, bZIP7, AT3G46300, AT5G23850, AT1G20670, BG1, AT5G10590, AT2G14045, AT1G27752, TMT1, AT3G22022, AT5G41810, AT5G67550, AT1G79780, AT3G06455, AT5G40710, AT5G27889, MYB55,
AGO3, WIH1, GAE6, AT3G57590, AT5G36930, AT5G04860, ATL9, AT3G27390, AT1G65481, ACR1, AT2G48030, AT4G18110, AT3G62630, NUDT22, PUM17, AT3G53560, RGE1, AT4G36270, MES17, AT1G75295, AT4G19590, AT3G43610, IAGLU, AT2G16230, AT1G51610,
TES, AT1G58242, AT5G55860, NAC052, emb2746, TLP-3, PIN4, AT5G53680, SAH7, AT1G66500, CRK3, RCE1, AT2G05920, AT3G60080, AT1G33840, AT5G37250, AT1G27190, AT1G77810, CYP77A4, MEE13, AT5G66817, TRM13, ABCB1, ATK4, UXS3,
AT4G13600, AT4G09160, CKA1, AT5G50220, RTNLB3, RPT5A, LCR34, AT5G62890, AT1G03920, AT3G61950, AT3G21140, AT4G27350, AT3G12760, AT1G67780, HCS1, ATG18D, AL5, AT1G78480, CBL10, AT1G21140, IRT3, ATL4H, AT1G17930, ERD6, AT5G52750,
AT3G20898, AT1G18460, TH8, EDA9, AT5G49170, AGG2, PTF1, AT2G16881, AT2G03350, COBL2, AT5G38690, CYCB3;1, AT1G67000, AT1G04210, AT5G22180, AT4G02610, GA2OX2, AT1G64700, AT5G20860, AT4G21880, MDAR6, AT5G49700, AT4G11790, GSTU25, TIC21,
AT3G49930, AT5G49440, SPL5, ATHB54, NPH4, AT1G61080, AT5G52280, TPPD, AT5G44440, ATSIK, CHX9, PFK6, AT3G19035, AT1G78850, AT2G40910, ARO4, AT4G35733, AT1G07700, AT4G19970, AT1G58110, AT1G04330, CIPK2, AT2G13720, AT1G54790, AT3G01450,
AT2G12557, BTS, AT4G09950, AT2G31420, AT3G22440, PIP1B, AT5G18990, AT3G44171, OTP43, TRM14, AT3G16750, AT5G19500, OLEO2, RLP19, NAC044, TSL, MYB60, ACYB-2, HERK1, AT5G17190, AT3G17080, AT2G13840, AT3G27415, AT2G07215, AT2G37200,
WSIP2, AT2G16020, GLP5, GTC2, AT5G43960, AT5G51570, HB52, ITN1, AT5G61412, AT1G33680, AT1G03440, AT3G15420, FRO4, FC1, AT5G18980, AT5G44568, AT3G52360, FBH3, AT3G45275, NKS1, SK20, BBX15, AT5G04090, AT3G02220, AT1G06148,
MLO12, AT1G30280, AT3G60245, AT2G22730, AT5G05030, AT2G37870, AT4G00960, AT2G39400, TUB9, AT1G18440, LPR2, AT1G75810, AT1G31250, AT1G29550, CLE45, AT3G27325, AT5G22550, AT3G45430, AT3G03280, AT2G37540, AT1G03560, AT5G47620, AT1G02074, MIR395f, XYP2,
CYCB2;4, HB2, AT1G18530, PIL2, AT4G13266, CT-BMY, DUF2, AT1G34440, MIRO2, ASE1, AT3G06019, AT5G48800, AT2G19400, AT3G12915, RR16, AT5G67430, AT1G13635, CIPK7, PP2-B12, MEE40, PGI1, AT5G14370, AT1G74580, AT4G14090, AT1G24256,
AT1G55160, AT4G12950, AT4G38520, AT1G67250, AT2G41330, EBF2, CDPK6, EMB1080, AT1G28090, AT5G51920, HB-2, AT5G10830, AT4G00980, AT1G80750, AT4G11876, AT1G67360, EDA7, AT1G44608, AT2G29920, AT2G06562, XIC, ACA1, AT3G32980, NAC045, LCR23,
AT1G32030, WRKY27, AT1G61230, ATB BETA, RR18, AT1G69420, AT5G01365, EOL2, AT1G22410, AT1G26921, PTAC2, AT2G32050, CYP702A8, ARF23, AT5G12150, AT1G28395, AT5G03990, AT1G59535, AT1G15400, AT5G48900, RNEE/G, AT3G56460, CNX1, AGL33, AT3G13898,
AT3G43490, AT1G75400, PP2A, MTM1, bZIP19, CIP1, MIR850, DECOY, ABCB6, RRP41, AT3G54625, AT1G48900, AT1G19010, AT1G14460, AT2G40520, WRKY2, AT1G56230, AT3G58760, LDA, PAP2, AT2G36550, AT3G15690, ARABIDILLO-1, FLS6, AT2G03180,
LEC2, AT3G52920, AT3G29310, VPS22, AT1G23940, AT5G40020, SUR1, PnsB4, PYD1, NADP-ME1, AT5G50801, AT5G42405, AT3G18340, XRCC4, RHF1A, ASD2, AT3G04732, CPN60B, AT4G19150, SK7, AT1G52300, AT4G32340, AT3G58890, CSP3, EDA2,
AT5G03820, PYK10, AT2G17050, OFP12, AT1G72570, AT5G26080, AT5G38320, AT3G16560, AT3G25597, AT1G62660, AT2G34080, AT1G32670, AT3G14205, AAE2, RGP2, AT4G01575, AT4G12450, AT5G46160, AT5G45475, UNE15, AT5G19172, SCPL45, AT1G80200, GTA2, ETO1,
AT2G18670, AT5G53900, MAPR4, GPK1, AT3G10120, AT3G60510, AT2G04865, UBP11, AT4G06536, AT5G44565, NRPB5, AT5G14940, SAD1, AT3G28700, AT1G69825, AT2G25220, AT2G32240, AT1G53060, AT3G02500, HVA22A, CLT3, AT3G50550, AT1G61180, AtHB23, IMB1,
AT2G38240, AT1G71680, AT3G57400, LDL3, AT5G16110, AT1G51790, AT3G10015, ABCG5, AT3G57310, AT2G25070, RHF2A, AT2G20620, AT4G39870, emb1692, AT1G75710, AT1G43910, AT1G48180, AT2G47960, AT2G31425, PBE1, CIPK8, ARP1, AT3G54740, NF-YA2, AT3G47030,
EMB3105, MSH5, AT1G60160, AT1G55390, AT2G13900, AT4G10030, AT3G20557, AT1G76280, LOX3, NAC096, SAG13, CDF1, RR13, JKD, MLO2, AT2G36500, SEOa, GLX1, KUF1, AT2G15760, AT2G26230, AT4G19830, AT4G19925, EXPA4, AtIPCS1,
AT1G72790, AT5G60553, AT3G26561, AT5G24220, AT1G34010, AGD8, AT5G57840, AT1G01471, AT5G23400, AT1G52900, AT2G34730, ANT, GSTL2, AT1G63820, TTR1, ZCF61, AT1G31440, AT3G17270, AT1G73390, AT5G46320, SNAP33, Tic32-IVa, AT4G14480, AT1G74800, AT3G24210,
AT5G11500, AT5G13370, KT2, MCA1, VLN4, AT1G07580, CYP722A1, AT3G16530, JAZ11, AT5G24620, ANNAT2, AT3G14170, UBC35, ILL1, AT5G08350, AT1G73620, CYP702A1, AT4G16475, AT2G23672, AT3G47150, ATAUX2-11, AT1G66250, AT2G43110, AT5G03345, AGL90,
AT1G43624, AT5G49410, AT3G11880, AT3G06590, AT2G26267, AT4G22980, AT3G51075, ENDO5, AUG4, AT4G37530, AT2G44304, AT3G43220, NAC075, AT1G53010, AT5G46980, FLA10, FRD3, AT5G50900, RHC2A, SRT2, ACL, AT5G64460, AT2G18190, AT1G27530, NTF2B,
AT3G52900, PPAN, BBX30, AT1G20180, AT3G11560, AT1G35350, AT3G48745, SGT, AT4G32960, CYCB1;4, AT4G12210, AT3G42830, AT2G42140, AT2G16750, PRPL11, AT4G15680, cPT5, AT2G38250, DDF1, AT5G28288, AT1G05920, AT5G01380, AT1G66760, CYP96A9, AT2G40430,
AT4G31830, AT1G58007, AT5G33330, WRKY29, AT5G12320, AT3G30230, XTH10, AT4G11670, AT4G21580, AT3G59765, AT1G77560, AT4G32930, AT5G50070, AT1G62070, CNGC15, ACR11, MYB58, AT5G08660, AT1G32140, SSI2, AT3G15410, AGL28, iqd32, AT1G76360, FBW2,
AT5G25030, LECRKA4.2, AT5G44705, AT4G14990, AT4G14330, AT1G35830, AT5G64830, ABCG6, GT2, AT1G51355, AT2G20030, SHB1, AT5G66940, AT4G00955, AT3G52740, EXPB3, CYTC-2, AT4G36750, AT2G45100, AT5G48465, AT4G20190, AT3G18600, AGL23, UGT84B1, AT2G28710,
CEN2, PARP1, UGT74F1, AT4G24175, MAPKKK17, CRR4, ABI5, EXO84B, AT1G66173, AT2G42700, AT1G21500, AP3, AT1G12080, AT5G01910, AT1G30710, HSL2, ENODL10, HB20, AT2G46630, AT1G02670, Tic20-IV, AT3G56230, AT1G48610, AT3G11490, RPK1,
AT5G39770, CYP709B1, AT4G16470, PIP1;5, AT3G59670, AT5G42950, PRAF1, AT1G57610, AT4G02410, AT4G01740, AT2G05760, AT5G24316, AT5G47435, MIR823, VAMP711, HSFA2, AT3G53950, AT2G20721, AT1G06210, AT1G06880, AT3G22070, AT5G59460, AT5G57130, SGR5, NdhL,
LpxD2, RGF5, AT5G54531, RAD51B, AT4G04960, BEE2, AT4G15430, AT5G41620, MYB22, AT5G53270, AT3G14780, GALT1, CID8, SWEET4, IMPA-5, KAC2, AT3G17265, AT4G21770, AT4G22060, BOA, AT5G66370, AT2G19180, AT3G16210, AT3G23172, BETA-OHASE 1,
AT1G61170, AT4G25433, AT4G17350, THE1, AT5G25475, CLE18, AT3G03550, RABA1d, AT1G78720, AT1G67330, AT4G36988, AT3G09380, AT3G45190, AT1G08125, AT1G60990, LOJ, AT1G43810, AT1G48080, SEP3, AT5G56050, SUP, AT1G50470, CPSF160, AT5G50090, RRP41L,
AT3G58880, SRF7, ENGase85B, AT1G67660, AT3G21770, AT4G31030, AT2G42970, AT1G27690, AT2G35250, UNE9, AT2G45161, GOA, AT5G62080, AT2G17110, CASP, AT5G63520, REM22, AT5G64650, AT4G17760, LOX6, BIK1, SPA4, CLH1, SPP2, AT1G06440,
AT4G08730, AT2G03505, GATA5, SPCH, AT1G77290, AT1G07220, ORTHL, WOX14, AT3G15870, ZIP1, SEX1, AT1G63480, AT5G57710, CRK7, AT5G53930, AT1G15650, AT5G23350, AT4G37900, AT4G33980, AT4G10650, AT2G46494, OBP2, AT1G51340, AT5G59360, MKK7,
AT2G31141, AT3G58320, MOB1-like, BARS1, AT3G22670, CRC, AT3G54630, AT1G02890, OBP3, AT1G18090, AGL61, AT5G06010, AT5G54145, GA20OX3, AT4G39380, AT3G44783, AT3G62870, Hrd1B, MRB1, AT3G49307, AT4G28410, AT2G47020, ABI1, AT1G18720, AT3G47570,
AT1G16570, AT5G65290, AT1G15730, AT3G43250, AT3G15300, ALPHA-SNAP1, AT3G42728, NAC099, ISU1, OTP86, AT1G29620, CAB2, AT1G73950, AT4G09150, RAB7A, AT1G23530, AT1G53980, AT2G26160, HDG9, AT1G26450, AT5G43460, WRKY74, NAC064, AT4G03635, AT3G56810,
AT5G08360, AT3G02300, AT2G06095, AT5G15950, AT1G70630, AT3G05741, AT2G40480, AT4G03420, NF-YA9, bZIP5, AT5G49665, WRKY66, AT2G21188, IQD5, AT2G19440, HBP1, MIR771, AT1G10095, CRF5, AT5G38160, MFP2, AT4G32700, ZFP4, AT2G19572, IAA2,
TCP4, AT2G44090, AT2G23780, AT1G78730, AT1G24030, AT5G36260, AtS40-3, NP1, AT4G27890, AT4G09690, AT5G54865, DJ1A, BZIP9, CYP96A3, AT2G05330, AT1G67340, AT4G20970, MEO, AT5G11660, GLX2-1, PUM9, BZIP25, MPK20, AT5G64600, BME3,
AT1G79980, AT2G36520, EMB2763, AT2G34585, SERAT2;1, CLE22, AT5G63680, AT2G41250, ARP4, AT5G51340, AT2G32710, AT1G45403, AT5G41750, FUR1, AT2G17320, NRPB1, AT1G47300, ICE1, LBD16, FTIP1, AT5G19490, PHB, SSP4b, MSS3, AT2G44360,
IKU1, AT2G31920, AT4G36580, AT4G20770, TGG1, AT3G55720, AARE, AT1G58280, SPX4, SWEET8, AT1G18470, PDE135, AT3G47560, AT4G19880, MYB98, AT1G30930, LHCA4, AT2G02650, AT5G43490, CRF10, bZIP70, AT4G33560, AT3G60450, AT5G38195, AT3G16565,
AT2G22795, AT4G39550, ALD1, AT1G66720, AT5G67120, AT4G14301, MOD1, AT5G03600, AT1G24650, AT4G39720, AT2G05830, AT3G56580, SPL8, WIP1, AT4G15000, AT3G52950, NPY3, BCE2, XTH7, AT3G45400, AT3G29633, LUG, VPS46.2, AT2G17723, AT4G10630,
WRKY20, AT5G59210, AT3G50350, AT4G15165, AT1G62880, PG1, AT1G71866, AT4G33830, EMB1030, AT3G07120, AT5G22860, AT5G11470, AT1G63720, AT1G04880, PCR11, PIPK10, COR47, TK1b, AT2G47790, AT2G35736, AT1G80430, ENT6, AT2G21655, COPT1, AT2G42560,
ATHB-15, AT1G48980, AT3G48275, AT1G24570, AT1G51570, AT1G24575, AT4G39865, AP2, AT3G57450, AT3G50835, AT4G04925, AT1G09410, AT1G70470, UMAMIT4, ALB3, Tudor2, CHR38, FRA3, AT3G44780, AGL86, AT3G43900, LP1, AT1G50820, AT3G02740, AT1G28030,
AT1G12330, MOL1, AT4G11440, AT5G03460, VIM2, JAZ10, CYP706A4, PMAT1, SEOR1, AT4G23370, AT2G27130, AT4G19160, PARG2, AT1G61660, UPS1, AT5G10750, PER4, AT3G61490, AT3G16160, SDG29, AT1G13670, AT4G13261, AT5G64150, MES11, AT5G47260,
AT2G46460, RBOHA, TDR1, ORS1, AT3G59580, AT5G27890, QS, UGE1, GRP16, AT3G02160, AT5G07800, AT4G00320, AHP3, AT5G48060, AT4G09660, AT5G05050, AT1G25320, AT1G14990, APRL6, KNAT7, FC2, APK3, CLE9, AT3G13680, AT3G11860,
AT3G12430, AT1G10120, AT5G03890, AT4G13330, AT1G26761, BAP2, AT1G30050, AT3G26590, MTM2, AT5G44540, AT2G22760, ATZW10, AT4G31660, AT1G72590, AT1G20690, AT1G53035, AT3G51710, SPS2F, CID12, AT4G24015, KUP6, AT5G63710, AT5G18900, AT4G24973, AT1G20540,
AT5G56365, CYP710A3, AT5G49040, ASD1, AT2G35820, AT5G45480, UAP56a, PGR7, AT5G38510, AT1G02610, CYP81G1, AT5G41180, AT1G78865, AT2G30310, WRKY47, AT4G17720, AT4G37180, AT4G32140, AT5G02640, AT4G29920, SRS5, AT1G33220, AT5G06570, CHX12, AT1G04350,
AT1G04000, AT5G24870, POLGAMMA1, PLDDELTA, GAE5, AT4G30350, AT2G19970, AT2G48020, HAE, KAN2, MYB36, AT2G01410, AT5G27530, ICK6, SR1, ABCB18, AT1G42440, AT3G13630, VAL3, NP2, ATK2, LST8-2, AT2G32880, ATMND1, GLIP3,
PPC2, AT4G16748, AT3G59370, AT1G79520, AT1G02300, INT1, AT1G68400, ABCC3, AT5G10820, APK1A, FIP1, AT1G69290, AT4G14250, ERF14, AT1G22890, AT3G16060, AT4G24170, INT4, AT3G21310, AT3G03730, RLP46, AT2G41835, WAK4, AT3G59540, AT4G08345,
emb1967, SDH8, ROP1, AT2G26050, AT1G23130, AT3G27809, AT5G01890, PRA1.G2, AT1G46840, AT1G66090, AT3G50695, CYCP4;1, AT1G52110, AT4G28160, DEL2, AT2G38800, CPK1, AT4G32295, SPDS2, SVL1, AT1G78180, AT5G20060, AT5G07430, AT1G80450, XIF,
U2.6, AT1G73760, AT5G50780, AT3G04590, STOMAGEN, AT4G28780, AT2G04750, ABCB12, PYR1, LCR69, MEB2, AT2G19850, AtVEX1, AT2G04034, XTH21, AT3G48510, AT3G25795, bZIP16, AT5G48595, AT5G42570, AT2G03630, LCR39, AT2G17540, OXS2, CYCB2;2,
AT1G61095, AAPT2, AT4G34560, RBL15, MIR399c, AT5G23390, ACBP2, AT4G12100, FD3, TPR3, AT1G25570, AT5G24165, AT3G02340, ERD4, AT1G03270, AT1G32930, NAC101, AT2G15270, OXP1, AT5G25840, AT3G51950, AT1G28007, AT5G21090, CHIA, AT1G19600,
VCL1, AT2G20780, AT1G50691, AT2G16592, AT2G40955, AT5G23240, AT1G04040, AT4G19191, ATC, AT2G28315, AT5G45620, MYB99, PTI1-4, SOB3, AT3G10040, AGAL1, HDA05, NIK3, AT2G41960, AT3G53930, AT4G18840, MYC4, AT2G24140, NAP7, AT1G63950,
PFA-DSP1, XERICO, TPS7, AT1G13607, LPP3, AT2G22160, RL2, AT3G17120, AT4G04200, AT5G56810, AT3G58210, AT2G30933, PIP5K3, AT1G10140, ERD2, AT1G61550, AT2G15345, U3B, AT3G54400, AT1G21090, AT5G67350, A/N-InvB, ORP4C, AT3G22275, MEE14,
AT1G05950, IDD2, PHYLLO, AtPOT1a, AT2G20142, AT4G11120, AT3G22600, GRIK2, emb1138, AT2G37900, PUM19, AT4G36430, AT2G18150, AT2G20613, AT1G20550, AT3G57157, MST1, AT3G05220, NMD3, AT1G77655, AT5G05840, FTSH6, AT3G51620, scpl41, AT1G12050,
AT1G19170, AT3G11830, GUT2, AT1G71410, MIF2, AT3G21080, FEI1, AT5G48500, AT5G66820, AT3G13010, MMT, PHYE, AT1G27461, MEF29, AT1G31319, AT4G10270, AMT1;2, ATSERAT3;1, AT2G20060, DUR, AT5G56120, AT1G07480, AT2G01970, AT5G49530, AT3G19880,
AT2G39560, AT4G33590, AT5G60142, Hop3, AT2G22070, AT2G20740, RHM3, AT4G25920, VPS15, GSTU3, AT3G57710, CCP3, AT1G64840, HB30, VIK, BRI1, NAC2, AT5G48470, AT5G41050, AT4G28770, AT4G26490, NET1C, AT2G30740, FBS1, MAT3,
AT4G28430, AT5G47150, emb1129, AT5G51650, AT5G14500, AT2G33170, AT5G05010, IRE1A, AT5G15265, CPUORF7, AT4G18280, AT5G39250, AT3G03020, AT1G42430, AT2G19582, AT5G06020, AT3G24250, KIN11, AT5G22791, AT2G19310, MES3, AT5G50012, AT4G17370, MEF21, AT4G30940,
FOLB2, AT2G20725, AT2G20835, AT1G33110, AT2G23070, MAD2, AT1G55265, LCR33, SAP7, DXR, AT5G26280, RGS1, AT1G64920, PGK1, AHG11, LAG1, ETFALPHA, AT5G39600, MIR158b, AT3G46190, AT5G24240, SP1L2, AT1G21800, AT1G11060, AT1G74410,
AT3G19370, AT2G21550, AT1G18340, PUM13, UGT85A5, VTE5, LpxA, BES1, AT3G27350, AT1G03210, UGT73C1, AT5G48660, MT2B, AT1G75050, PSK1, AT1G02260, CPK13, ACI1, AT2G37130, AT2G37435, AT3G46880, PUM7, PDS3, AT4G33440, AT1G18270,
AT2G42030, AT1G42700, ChiC, TPR2, CYP71B20, AT2G26340, AT1G02391, CLE16, AT2G33520, CalS7, HSP91, SYTB, AT1G72110, HA5, AT1G48540, AT3G52870, GYRB2, RGF3, AT1G71690, AT5G20840, AT1G64625, AT5G02580, CYP96A14P, BMY3, KLCR2,
HAB2, AT5G19120, AT4G06688, AT4G35987, AT3G25470, AT4G03360, AT1G53790, AT4G01090, AT1G11960, AT2G24330, FOLK, AT4G03565, AT1G04990, GASA3, AT3G02320, UNE16, AT1G77500, AT2G21210, HK5, SDR1, AT1G53345, AT1G70950, AT3G13662, GSTL1, EDA16,
AT3G23160, CYP71B19, AT1G36320, AT2G36026, VOZ1, AT1G68410, AT1G58590, AT1G22180, AT1G15920, AT3G19790, AT5G01440, AT1G73430, AT3G03770, AT3G51870, AT1G03743, AT1G14330, AT2G16880, AT5G60760, J3, AT1G74010, AT1G58602, AT3G60040, OFP1, GATA3, AT1G69910,
AT3G22436, AGD1, SDP6, AT3G15740, AT4G31760, PSD3, cdc2cAt, AT5G05985, AT4G17765, DUF8, AT2G05645, AT5G09800, AT3G48208, LCR54, MBF1A, AT1G07470, AT1G54020, AT5G59050, AT1G61370, AT5G56790, CYP71A13, AT1G77040, AT2G27500, SUB1, AT5G11960,
AT2G26390, AT3G27416, CYCA1;2, AT3G51360, AT5G36300, AT2G24420, AT3G62970, AT1G27900, AT1G77310, AT4G33740, AT5G35960, AT5G26830, LUL4, AT1G24577, AT1G69350, AT2G17036, TT12, AT1G05710, AT1G19500, AT2G31345, AT2G41910, AT3G10930, AT1G69660, LCR, UGT74D1,
MYB92, IDL4, AT1G70990, UBQ3, CPR1, ZAT11, AT3G16010, PAP13, AT5G36190, AT5G53790, AT4G14342, AT3G62650, AT5G25590, DGR1, NTT, AT3G46680, AT5G16880, AT2G18193, AT1G55200, AT5G02570, AT4G19950, AT1G70581, AT5G37840, BOU, BCA3,
AT5G40700, SPX2, AT4G15260, AT2G18180, AT5G05090, 4CL8, AT3G16330, BBX21, AT1G05370, AT5G54980, AT2G46250, AT5G08770, AT5G51590, AT4G09130, AT5G20940, AT4G19400, AT5G58200, bHLH104, EXPB6, AT4G33280, OVA5, AT5G07675, AT1G77405, ATMPK13, SCL3

Family: C2C2dof
Product: Dof-type zinc finger DNA-binding family protein
GEO sample: GSM1925177
